# MPP10 subcomplex

Organism: Homo sapiens
Source: HGNC gene groups

References: PMID:28813493, PMID:12655004.

Members (3):
- MPHOSPH10 (M-phase phosphoprotein 10)
- IMP4 (IMP U3 small nucleolar ribonucleoprotein 4)
- IMP3 (IMP U3 small nucleolar ribonucleoprotein 3)

Identifier: HGNC group 1486
Parent terms: subgroup of SSU processome
